Organism: Homo sapiens
Source: miEAA, miRPathDB GO Biological process mature

microRNAs (14):
hsa-miR-6836-5p, hsa-miR-6132, hsa-miR-195-5p, hsa-miR-31-3p, hsa-miR-200b-3p, hsa-miR-21-5p, hsa-miR-200c-3p, hsa-miR-9-3p, hsa-miR-155-5p, hsa-miR-126-3p, hsa-miR-877-3p, hsa-miR-1-3p, hsa-miR-324-3p, hsa-miR-9-5p

microRNA set: establishment or maintenance of cell polarity
